# ion transmembrane transporter activity

Organism: Homo sapiens
Source: miEAA, miRPathDB GO Molecular function mature

microRNAs (5):
- hsa-miR-3201
- hsa-miR-451a
- hsa-miR-4710
- hsa-miR-6749-3p
- hsa-miR-8088
